GO term: RNA strand annealing activity
Species: Aspergillus nidulans FGSC A4
Database: Gene Ontology annotations
Description: An activity that facilitates the formation of a complementary double-stranded RNA molecule.
Identifier: GO:0033592
Parent terms: is a single-stranded RNA binding; is a catalytic activity, acting on RNA; is a annealing activity
Aspect: molecular function
Evidence codes: IBA biological aspect of ancestor; IEA electronic annotation

Genes annotated directly (2):
- ANIA_07350 (translation initiation factor 4B): enables, IBA
- ded1: enables, IEA
